Organism: Homo sapiens
Source: miEAA, NPInter mature

microRNAs (17):
- hsa-miR-363-5p
- hsa-miR-92b-3p
- hsa-miR-25-3p
- hsa-miR-92a-1-5p
- hsa-miR-16-1-3p
- hsa-miR-602
- hsa-miR-4262
- hsa-miR-107
- hsa-miR-216b-5p
- hsa-miR-181b-3p
- hsa-miR-224-5p
- hsa-miR-216a-3p
- hsa-miR-324-3p
- hsa-miR-103a-2-5p
- hsa-miR-4676-3p
- hsa-miR-106b-3p
- hsa-miR-367-3p

microRNA set: HTT
